Organism: Homo sapiens
Source: Harmonizome dataset GlyGen Glycosylated Proteins
Set type: glycan
Association: protein-ligand (chemical) associations curated from protein association studies
Measurement: association by literature curation

Genes (11):
MMRN1, ACP3, IGHM, ACE2, SLC26A7, SEMG2, IGHG1, IGHG4, CDH5, GLMP, ATRN

Gene set: G80475RE
Link: https://glygen.org/glycan/G80475RE
